Organism: Rattus norvegicus
Source: Alliance of Genome Resources disease annotations
Evidence codes: IEA electronic annotation

Associated genes (4):
- Cacna1f (calcium voltage-gated channel subunit alpha1 F): implicated via orthology, IEA based on egl-19 (Cel)
- Cacna1c (calcium voltage-gated channel subunit alpha1 C): implicated via orthology, IEA based on CACNA1C (Hsa), Cacna1c (Mmu), egl-19 (Cel)
- Cacna1d (calcium voltage-gated channel subunit alpha1 D): implicated via orthology, IEA based on egl-19 (Cel)
- Cacna1s (calcium voltage-gated channel subunit alpha1 S): implicated via orthology, IEA based on egl-19 (Cel)

Disease: Timothy syndrome
A syndrome characterized by cardiac, hand/foot, facial, and neurodevelopmental features that has material basis in heterozygous mutation in the CACNA1C gene on chromosome 12p13.33. The two forms are type 1 (classic) and type 2, a rare form that has material basis in mutations in a transcript variant of the CACNA1C gene.
Identifier: DOID:0060173
Synonyms: long QT syndrome with syndactyly; TS
Parent terms: is a autosomal dominant disease; is a syndactyly; is a autistic disorder; is a long QT syndrome
